Organism: Caenorhabditis elegans
Source: WormEnrichr library GO Biological Process 2018
Set type: genes annotated to a Gene Ontology biological process

Genes (10):
tin-10, T09F3.2, R04F11.5, tin-9.1, emre-1, tin-13, C47G2.3, romo-1, mcu-1, Y94A7B.11

Set: mitochondrial transmembrane transport (GO:1990542)
